NONHSAG004920
Homo sapiens, miEAA, NPInter mature

microRNAs (20):
- hsa-miR-129-2-3p
- hsa-miR-129-5p
- hsa-miR-185-3p
- hsa-miR-186-3p
- hsa-miR-190b-5p
- hsa-miR-199a-5p
- hsa-miR-199b-5p
- hsa-miR-299-3p
- hsa-miR-302b-3p
- hsa-miR-340-5p
- hsa-miR-34a-3p
- hsa-miR-371a-3p
- hsa-miR-375-3p
- hsa-miR-376c-3p
- hsa-miR-4306
- hsa-miR-4644
- hsa-miR-485-3p
- hsa-miR-494-3p
- hsa-miR-539-3p
- hsa-miR-543
